positive regulation of filamentous growth of a population of unicellular organisms in response to starvation
Candida tropicalis MYA-3404, Gene Ontology annotations

Any process that activates or increases the frequency, rate or extent of filamentous growth of a population of unicellular organisms in response to starvation.

Identifier: GO:1900436
Synonyms: up regulation of filamentous growth of a population of unicellular organisms in response to starvation; up-regulation of filamentous growth of a population of unicellular organisms in response to starvation; upregulation of filamentous growth of a population of unicellular organisms in response to starvation
Parent terms: is a positive regulation of response to nutrient levels; is a positive regulation of filamentous growth of a population of unicellular organisms; is a regulation of filamentous growth of a population of unicellular organisms in response to starvation
Regulates: positively regulates filamentous growth of a population of unicellular organisms in response to starvation
Aspect: biological process
Evidence codes: IEA electronic annotation

Genes annotated directly: acts upstream of or within, IEA (25):
SIT4, SPT6, SCH9, GPA2, CSH3, HST7, ASH1, SSK1, HDA1, SRR1, UME6, AFT2, NIK1, CTRG_00284, SKN7, SNF5, MKC1, HAP5, CYR1, TPK2, CST20, CEK1, CPH1, CRZ1, CLA4
